# Duodenum (part 2 of 6)

Organism: Homo sapiens
Source: Enrichr library Jensen TISSUES
Set type: genes or proteins expressed in a tissue or cell type
Resource: http://tissues.jensenlab.org/

Genes, continued:
SMAD9, USP17L20, SIGIRR, KRTAP27-1, SLC3A2, ZG16, SLC6A6, FAR1, RSBN1, FABP3, WDR73, ZNF511, TMEM70, FYB1, ZFR, TAF4, SIRPB1, SYNPO2, HEMK2, OGFRL1, ZCCHC3, ZNF43, TEX29, C12orf42, C10orf120,
CHD5, ANAPC7, JADE1, ZNF69, JAK2, CHERP, SLC16A1, BHLHA15, SPINDOC, PPP1R16A, GIPC2, AGPAT3, LRRC18, FAM170B, ROBO1, PPOX, NUB1, SLC4A8, CBX8, KCNMB3, FZD2, CA7, TMEM67, RPL7A, PCDHB3,
DGKZ, ZNF14, PGP, SCFD1, KIF2B, ASTL, LIPE, POLA2, ANGPT1, UBE2D2, LYSMD3, P2RY1, CPPED1, Q9P1L5, TESPA1, THNSL2, USP17L13, LRRTM1, MGME1, CRYM, ABCD2, B1B108, ZBED1, ELOA3P, CXCL6,
TMEM179B, IFNA17, CLEC7A, CDKN2B, PDK3, GTPBP10, TMEM121, ABLIM2, IFFO2, EML2, ABCA7, CDK8, AK5, SHKBP1, CCL5, CYP1A2, AZIN2, MIR9-1HG, DCAF10, NCBP2L, CECR2, AJM1, MFN2, ADCK1, NAPEPLD,
CCL4, SLC7A6, ATP7B, APBA2, RHOH, PLA1A, F5H2M6, MMP3, GKAP1, NT5C1A, CDH17, C8orf58, SESN3, GPC5, SLC25A28, FUT5, GTF3C2, MYEF2, TMEM214, TMEM123, FKBP1A, YG018, PIH1D2, TBL1XR1, LOC100506127,
WIZ, LRRC42, FATE1, MEAK7, C3orf52, FARSB, PXDC1, RASA4B, CCRL2, ZDHHC12, WDR25, DOK4, CUL4A, SHROOM2, VMA12, TUBB8, A1BG, PRKAB2, GPBP1, UFSP2, ACTR1B, TXNDC8, PYROXD1, MAPK4, CCNL2,
KATNIP, KDSR, OR52N1, CHML, ENPEP, TPD52L1, ANGPTL5, TMEM266, FGR, SCD, EPB41L4B, STK17B, RAF1, CRISPLD1, COPZ1, KM-PA-2, FABP7, LCP2, CLCN3, BET1, NFATC4, ESAM, EMILIN2, RASA1, SULT1C2,
RPP25L, TTC28, TLCD1, ANKRD20A2P, NUDT8, HAX1, PSMB4, CD14, TRIR, SENP2, TXLNG, PEX26, TRIM62, SH2D3A, KAT14, MAP1S, LCORL, CWC22, WNT2, HDAC5, TMEM18, CDC42EP2, SPATA33, A-575C2, MX1,
ATF7, FUNDC2, POTEG, DYNC2LI1, NFIX, FAM216A, KIAA1549, BLOC1S1, DDX18, RIC8B, NDC1, NXPE4, DBX1, NXT1, PPL, IER2, PNPLA3, TRIQK, CDCA8, RIF1, ABRACL, LINC02691, JAK1, ZNF707, ALDOC,
BCAS1, TMC5, ZNF445, CBL, OGFOD3, RUSC1, OSBPL2, TOP1MT, CRTC2, ZNF677, TENT5C, GAMT, NGEF, SUGCT, DEFA5, NNT, CENPF, GAK, WDR31, CD200, C12orf57, ACSM2A, C18ORF21, SCARB1, ZNHIT3,
CYTH1, ZER1, EVI2A, HACD4, VIP, PHF2, COLEC10, SLIRP, DDX50, EIF4EBP2, FBXL7, EHBP1L1, ZC2HC1B, FAM182B, SH3TC1, RPL37, FAM32A, HTATIP2, DNAJA3, CHP2, C6orf62, RBP2, PPP2R2B, GZMK, PCDHB1,
SLC22A1, ARL4A, ARL14EP, RIMKLB, SFXN3, ELOVL2, EZR, CAPRIN1, ARHGAP6, LGALS7, RABL3, TSPEAR, ZNF804A, IL13RA1, RAPH1, PRCC, TNKS, CLDN3, IRAK2, CFAP210, FEM1A, IARS1, FOXP1, CAVIN2, CALM1,
UPK1B, PI4KA, LYPD3, HEXB, OTP, SPACA9, MFF, NPDC1, LEFTY1, ASAP3, KRTAP9-3, HYCC1, NUDT6, PLIN3, CEP120, MRPS10, CFD, HJURP, CTPS2, TRMT10C, NFKB1, MMP14, TPRG1, TSPAN15, SHROOM3,
RTKN2, NME8, FABP4, SLC16A9, NBPF6, ARAF, ASIC4, TGFB3, LRRC71, CACNB4, MACC1, NSD1, KCNIP1, PGAM2, CEP152, TNPO3, KLHL20, SLC25A21, SLC13A4, SLC27A4, EEIG1, RNF157, DEGS2, AK096379, ZBTB18,
FBXO22, Q9H3C3, SENP7, ACAT2, SETD9, MMD, FKRP, H1-7, AURKC, ZFPM1, TRAK1, CNPY3, DPY30, F2Z2N1, ASTE1, BLTP3A, GABRA2, KLRK1, CTNNBIP1, STAP1, KIAA1328, PTPRR, TRNT1, ASPHD1, CST6,
MFSD2A, POLD4, CFL1, RAB17, SLC9A2, SH3GLB2, PDCD2, MDP1, AMY2B, PIP5K1B, CYP2A7, SYT6, KRTAP20-4, LRRC19, PLEKHG3, PRKAA2, C9orf78, MPP3, ZFP36L2, CNOT7, PAPSS2, NECTIN4, TM9SF4, MEI1, PID1,
HERPUD1, NPY4R, KLK14, TANGO2, GRAP2, RNF32, GRAP, PIP4K2A, RPL13, ASPM, FBXL22, FAM163A, TANGO6, ANKFN1, GPX7, SIN3A, RANBP6, FAM91A1, LARP4B, ACBD7, VAMP4, PLAGL2, LARP7, GPSM1, FCRLB,
GCOM1, A4D251, EXOSC1, HYPK, BCLAF1, BMAL1, CTSC, MYO19, PNMT, CCT2, GDI2, FLAD1, NAXD, WDR88, MGA, OBSCN-AS1, NLRP10, KRABD3, SEC24C, COPS9, DHX58, DDN, EPAS1, MMAA, MICOS13,
KLF3, LURAP1, MLLT1, PLCB1, BARHL1, RNLS, SKOR2, RCN1, THSD1, NBPF14, HSPA5, ILDR1, WT1, NADK, DEFB107B, PLSCR2, SLAMF7, SNX8, PPP4R3A, PPP1R12B, FCRL5, OLFML3, MVB12A, ANKZF1, CLASP1,
TPCN2, CD8B, CISD2, EDN3, PPP5C, KLHL15, MTMR6, LGALS4, FAABTP, WDR1, PHF20L1, JMY, TRIM61, PPEF2, RGS16, DUSP23, ARSD, CNOT3, RSPO1, REL, LPP, SMC3, HMGA2, FLII, HVCN1,
LRRC46, TMCO4, SSX5, DDT, NRXN2, APBB1, ELF4, NABP2, ZNF426, GCC1, CCSER2, HDX, AKR1C2, FXR1, HBP1, TEX30, LRIG3, PI16, TMEM230, ACTL9, ZNF74, RECQL, GNAT2, MTBP, TRIM25,
FAM194C, MAGEE1, ITPKA, SERPINB3, H2AC19, CDH2, CPXM2, HSPB8, GABRA4, ITGA10, SORBS2, RPL23A, MYO7A, VDAC1, TBC1D2, AC092811, ATXN7L2, LMO3, CHRD, TRAPPC6B, RECK, GPC3, SNED1, GPR174, RAB23,
ZNF506, PTEN, ACTR10, ZBED5, AFAP1L2, ANKRD10, ABCG4, ZNF85, TMEM219, SGK1, SET, EFEMP1, GABRB3, ZSCAN20, TBC1D32, SNURF, RAD52, PIGH, PON1, ZNF133, SLC5A11, FLT4, Q8NAX6, RBKS, PLIN4,
ABHD1, PTDSS1, TOLLIP, CDH5, ERP29, SLC23A3, DPYSL2, CPSF4, STX6, FAM8A1, CRYGS, MYOZ1, QKI, VNN2, CAPRIN2, TRAPPC4, PLA2R1, GJD2, RLF, LRRC70, RCL1, BZW1, ITGB1BP1, TRIM3, CPA5,
SPRTN, SEPTIN1, PELI2, TAX1BP1, E2F6, KLHL9, PSMB11, TSR2, ZNF146, BDH2, ADCY10, LRRC43, ZNF649, FBLN2, C2orf72, IRF9, COL19A1, DMRTA1, SMAD3, RPP25, SLC2A5, PDE11A, ZNF235, PLP1, WNT5B,
BLTP3B, MTHFS, C1QBP, DNAJA2, PRAP1, NT5DC4, MSI2, ELMO3, CARM1, STOML3, NAIP, CENPM, H4C13, PPIL3, GRIN2D, CAP2, HIVEP3, RNASEK, NUFIP2, RPL37A, IFNA8, ILF2, PP13004, PRMT1, PTGDR2,
FZD5, SACK1B, SULF2, HMGCL, KRTAP3-2, AVEN, RHEBL1, MCL1, OTULIN, ZNF460, TMED2, EYA2, SNX25, MMP19, RSPH14, FRZB, LIPA, STK38, MOS, MBOAT2, PJA1, OPCML, TOR4A, MGST2, COX17,
GABARAPL3, TRAF3IP3, TAF1C, WWOX, CELA3A, TAF5, TET1, TMEM207, MVB12B, EFNA2, CELA2B, COMMD10, MRPS18A, UBXN2A, FAM107B, TMEM127, TMED1, ALDH3A1, MAML3, TMEM184A, NT5DC2, LYRM4, MUC12, MOGS, GSPT1,
NTAQ1, PLPP6, MTRR, KLF2, B3GALT5, KIT, NDN, ICOS, CTNNA3, NKD2, PQBP1, MON1B, KDM3B, TMEM203, PLPP4, DCTPP1, ADAD1, TSPAN13, KRTAP9-4, IGSF1, TMED9, TINAG, TTLL8, PDE7B, ANKH,
PYGL, TEF, RPS4Y2, TCEAL2, IGF1R, PDE8A, GPCPD1, ZFTRAF1, NECTIN3, NTHL1, RAP2C, EIF5, RABEP2, NDRG2, BECN1, MIF4GD, SLC27A2, CH25H, RTP3, ZNF574, CIP2A, RPS17, TADA2A, G3BP2, SIAE,
CANX, RNF208, CST1, STK32A, SLC25A11, ZBTB33, ADGRL3, OR2AE1, REG4, FIBIN, B4DH84, KCNQ1, DGAT1, FOXQ1, CCT8, MYF5, EXD1, SLC25A20, NPC1, IFT56, ARNT, ADGRB2, CCDC73, IFT46, COX20,
SPOCK2, IFI27L1, ZNF84, MOGAT1, SOST, YIF1A, KLRD1, EIF4A1, TP53I13, ZNF703, DCST2, ATP5ME, GLI2, WWTR1, RILPL2, BBS2, DKK4, TRIM68, BLVRB, PRR14, LMNA, SAFB2, GBP1, RBM22, NDOR1,
LMLN, SLC48A1, NCSTN, FCHO1, RNF216, MASTL, ZNF641, C2orf69, C1orf122, SLFN12, MANBAL, SCO1, KANSL3, SHH, RAD51AP1, PRODH, EIF3C, TTLL1, TMEM38B, FBLN5, SLC30A10, MIGA1, STKLD1, ENOPH1, IWS1,
SFXN2, GRHL1, OR6K3, NIBAN3, PIK3AP1, NFAM1, SARS1, WDR93, CHRDL2, ZNF267, MAPKBP1, ZNF586, SLC25A13, CNOT10, KLHL14, GBE1, ZNF579, PRKD2, ATP7A, TSKU, ZNF708, DOP1A, SLC52A2, CLIP3, FGF10,
NINJ1, KIF20A, FAM161B, LCNL1, PDE8B, LASP1, EFHD2, TDRD10, MRPL36, ACAD11, DEXI, SVBP, CARD8, PHLPP2, DNAJC2, CTNND2, UBR5, TMEM59L, SIRT7, NAV3, MAPK11, FKSG49, IYD, ZNFX1, FARP2,
PROKR2, PPCS, SLC9A8, ECM1, ELMOD2, AP2M1, DCDC1, MESD, LAYN, KCNQ5, MYADM, STYXL1, C6orf132, ZNF428, CYP39A1, SIRT4, IL22RA2, LMCD1, SPTY2D1, SLC51B, MC5R, SAMD4A, NOD1, ORMDL3, RUBCNL,
ANXA1, METTL2A, HOXC13, COL4A1, NLRP7, PLEKHA3, CDH20, CAPN15, ATF4, FER, SYNGR2, NPTX2, SV2B, ZIC4, CLEC10A, RAB27B, CXCL9, TEPSIN, KCNJ8, FIBP, ERICH6B, VSIR, RTN3, RPS10, TMEM62,
PSMD6, SDR39U1, DOCK7, FASTKD3, SEC22A, PFN2, KLHL8, PPIL1, EZH2, BPIFC, METAP1, PCDHB15, CHCHD7, GLYATL3, BCL9, METRN, HMGCS2, UBQLN2, MAG, PEX7, NLRP9, PNPLA6, NEU4, SCAF4, SFPQ,
TDRD1, NIPSNAP2, DPPA2, TMEM220, B3GNT3, TMEM164, WASF1, CIART, CCR2, TRARG1, ZNF143, IL40, RAB11FIP2, XTBD1, SPAG4, TYRO3, OXCT1, PDIA5, DEF8, ARHGAP10, CLDN12, WDR89, GNPTG, MAGEB4, MROH9,
STARD5, NPPA, PLA2G12A, ABI2, DCTN4, NR3C2, GJD4, SYNPO, RPLP0, ZNF563, FIGN, RGPD3, HOMER3, DCBLD1, GIGYF1, THEMIS, GGT7, IQSEC2, USP31, CRK, CCT6A, SHB, BTG2, KMT5B, MARCO,
HLTF, STRIP2, SLC17A9, RSPO4, COPS5, CNGA2, SETD3, CPLANE1, ASPA, NKIRAS1, NARS1, SLC16A7, LHX5, ACTB, MTUS2, PIK3R2, FAM186A, KTN1, NXPH2, FUT2, WRNIP1, NDUFA7, BCL7A, MAST4, GGACT,
EP400, DAZ2, TOM1L1, CD48, MBD2, APOA1, PARP2, HNF4A, PTPRM, MSR1, FOXF1, OOSP1, SRFBP1, NR1I2, CTC1, PLAT, MORF4L1, C1GALT1, RPS19, C14orf119, FHIP1B, PEX13, PNMA8A, AKTIP, RPS3A,
DIDO1, CDH13, SLC6A7, RNF123, SCARF1, ART1, NXPE1, ARHGEF40, NKRF, PSMG1, CIAPIN1, LOC100128264, SNAPC3, RAN, OAZ1, HTR2B, EXOC3, COX18, ZC4H2, PPP4C, CCDC102B, TMEM92, ADAD2, STEEP1, SERPINI1,
DLGAP5, ST8SIA5, FADS2, PHAF1, CLCN6, HMGB2, SRPRB, RGS7BP, STMN2, DCAF4, B8ZZR3, FEV, BTD, LARP1, GNMT, PLXND1, BCOR, CCDC70, TMEM38A, COA1, IRX3, TFF3, PAGE3, NAA15, CAMKK1,
TRIO, SULT1C3, UBE2J1, ZBTB10, MAML1, H1-8, GM2A, ZNF618, ASMTL, GTF2F2, NPB, TMEM131L, H2BC3, NPC1L1, BSX, DUSP12, PRSS55, SH2D4A, SHISA9, MAP7D1, PLAAT1, GALR2, COMMD2, AP3M1, GMNN,
KCNQ3, MSL2, MAIP1, FKBP14, PRAM1, MYL3, STAP2, MED12L, CBX3, ERCC5, ACP6, INO80C, CDC6, RNASEH2B, SLC22A4, CCNE1, SYT10, UBE2I, RPL39, FAM221A, CRLS1, PRKAA1, GSDMA, TNFRSF11B, PAQR6,
GINM1, ZNF764, PRKCI, KIF27, ARFGEF3, FKTN, ZNG1A, NDUFS8, KCNK17, KLC4, PPP1R14D, LIPK, ZFP14, BAG6, ZSCAN21, TOP6BL, CETN1, TIAL1, ST3GAL1, AEN, RNF121, PDE4DIP, TLR6, EVA1A, EDF1,
PUS3, ACOXL, BOLA3, TMEM134, ZNF32, STEAP1, MRPL52, PLAAT4, LSS, PMPCB, RNPC3, ATP13A5, TMPPE, HCAR2, ARFRP1, IL12B, CIAO1, ENTPD8, POLRMT, ZNF343, GRAMD1C, DYRK1B, NPAP1, ZNF813, SDCBP2,
UBAC1, GPC4, COPS7B, TRH, FAM86B1, TCERG1, LINC01600, SLC7A3, PGRMC1, MACROH2A1, MYBPC3, IL24, NCOA7, FILIP1, RNF144B, CEACAM1, TNFSF9, ZBTB16, H1-10, SLC24A3, SCAND1, SFRP1, OVCH1, PRTG, CYB561D1,
USP28, TFRC, ACTG2, SPMIP5, CCDC127, KDM5C, GET1, ZNF275, RBBP6, TIMM9, SNRK, UBE2S, CFAP96, FRMD1, TRIM65, TNKS2, RPS27L, HSDL1, SH3GL1, ARC, HK1, CFAP52, LDLRAD3, TMED3, CD274,
RHOT2, LDLRAD4, CFAP97D1, PLSCR5, PRSS57, PTP4A3, HDHD2, GAS2L3, ATP5MF, PTPN23, IGF2BP2-AS1, DIABLO, MITD1, F3, NEUROG2, ZNF177, NOP16, TRIM60, SHFL, TUBA1B, CSF3, FYB2, NOP56, SNORC, GRB14,
PPIL2, RFESD, C1D, PAAF1, UGGT1, BICDL1, SRD5A3, SURF2, ENGASE, LGALS8, XKR9, MPL, MPHOSPH10, C10orf55, AKAP9, TENM3, TRDN, DPYSL5, RGS9, NDUFS1, GAB2, IL16, IRGC, PLA2G6, LOC101059935,
PTCD2, CDKN2C, TMED4, LINC01545, ATP8A1, VCF1, CPA1, PRSS45P, RPL27A, CUL9, FAM227B, NAT1, DSPP, KCNH5, PRKG2, GPI, POGLUT2, AVIL, ALDH4A1, TAF12, TRPV4, TRIAP1, IL34, IVNS1ABP, TAB1,
ZFPM2, DNAJC15, LIME1, MFAP5, FCGR2B, SPATA20, CPOX, IFNA14, GSTM4, S100A12, PRDM6, ALG6, CCL1, F5H5A5, EMC9, SLC26A1, C5orf58, CSF2RA, AP2A1, PBLD, ZFP28, CILP, MRPL20, RSBN1L, PBX3,
GPR149, TATDN3, NT5C3B, SYCP2L, AHSA2P, LAMTOR1, PPIE, CLEC16A, PMS2, ZNF391, MPP1, FBXW10B, ACCSL, DUS1L, ACBD3, MRPS7, RRP1, TRPC4AP, CD1E, TMEM192, KCTD14, BBOX1, Q5VZ43, MRTFB, CDC42EP4,
FARSA, EMC8, RGL1, KDM4B, HSH2D, ATP11B, CIRSR, PTPRN2, NIPAL4, SKA3, DNAAF1, PDCL2, MEPE, KLHL24, POM121L2, UCP3, FZD4, PRPSAP2, CAPZA2, PRR16, ARHGEF15, TICAM1, CXADR, JCHAIN, STEAP2,
AVPI1, ACER3, RFX2, IRAK3, CD34, TM4SF5, NCOA4, PAK5, LRRC72, S1PR5, DHRS11, EIF3F, PLB1, SLC13A2, KRABD5, SYT15, ERRFI1, KLRB1, UBE2W, ADAM2, H2BC26, H2AZ1, SEMA6C, SAMD9L, CEP350,
SLC26A8, TNS1, PLLP, YPEL1, CLPTM1L, HIP1R, WDR3, TMEM234, SMNDC1, PCBD2, GAL3ST1, TOP2A, NEURL1B, CLVS1, KIAA1755, SAR1B, TBC1D19, NOX1, ECT2L, CASP6, MCRIP2, OR2A7, MRPS22, LSMEM1, MED12,
GTF2IRD1, GABPA, ATP10A, SGCE, CCDC47, IGFBP2, PDE2A, H3-3A, TRAM2, CYP2S1, NDUFB9, CCDC77, TOP1, SWI5, USE1, RAB25, RAP1GAP, CLUH, COX14, GID8, RNF26, IGFBP4, LGALSL, SOD1, S100P,
G2E3, C2orf80, TRIM47, ENPP3, TBL3, NOAZFP, AMBP, ITK, SCML1, HSDL2, ADGRG5, ZNF41, EDARADD, H2BC18, LEO1, TRPC6, YAE1, CPSF3, TUBGCP2, KPNA1, SCUBE2, CYP2J2, PEX11B, ZNF66, MAST2,
OMA1, RFWD3, S100A11, POMK, GUCA1C, FAM9B, HPGDS, ZMPSTE24, GPT, BCL2L15, STK32C, PWP1, JRKL, MLST8, OAF, MZT1, HIF1AN, MAPRE1, BHLHE23, RASGRF1, POLR2L, GAB1, FUBP3, ZBTB14, OCRL,
KRT25, BCL2L12, PTMA, SMIM23, CFLAR, SMO, USP17L10, HNRNPK, LRRC61, TXK, WNT7B, TMEM60, PHYHIP, ZNF775, CAPN2, PLEKHS1, CD5, CAPN7, EZH1, GNPTAB, ABCC1, SCP2D1-AS1, PDILT, MAP3K19, GSPT2,
NEMP1, IQCB1, TTC21B, IRX2, MMS22L, ZNF543, MT-CO1, GOLGA8Q, ATF1, BCL11A, MED14, PAQR9, UBQLNL, DDX17, SAA1, IFT74, PLEKHO2, FCGBP, H3BQZ7, MLLT6, CKAP2L, ETS2, RPL24, PLRG1, ACKR2,
F2Z313, EXOC6, SLC9A6, DYRK2, TIPARP, TRAPPC6A, USH1G, SPAM1, ZBTB43, COLEC12, SLC25A40, AKR1C4, P2RY12, HSPB6, HEXD, TULP2, CD33, C17orf58, COPS6, SH3PXD2B, PPP2CA, PPP1CA, ITGA6, TMEM82, GALNT10,
ADAM30, COL1A1, LINC02902, LRRC41, WDPCP, TMTC3, DNAAF10, FOXS1, POM121, SP3, VIPAS39, ZNF397, CCDC191, RAD51B, CXCL1, DNAI7, PLEKHO1, RMDN2, TRO, A4D104, RERE, SLC60A1, ZFHX4, CDC42EP5, FAM89A,
WWC3, TMEM64, FSAF1, ST6GAL2, DNAH17, LAMTOR3, BCAS2, CLASRP, DAZAP1, MCM2, ACKR5, LYPLA2, ARRB2, TNFSF4, SOX30, GLI1, ASB15, RRP36, KCNN2, ERI3, SKIC8, ATL1, BLACE, LRRC37A3, TCP11,
BTN3A1, VWC2L, POT1, CDC25B, FDXR, PMEPA1, SLC39A14, IL10RA, TBL1Y, ANKRD33B, RAB8A, PTPRK, THG1L, PTPRJ, IRAK1BP1, OR2AT4, BCL6B, SLC22A2, DPH5, CACNB1, ENTREP3, KCNE3, GNA15, RCN2, DBP,
IL3RA, ALKBH7, B9D2, KIF2A, MAST1, IMPDH1, GSTK1, GOLIM4, SLC33A2, SPMIP7, SNRPA1, PEBP1, BCL10, SLC7A1, NPRL3, TFG, BTK, NFE2, GTF2H2C, SLC39A2, CLSTN1, BRME1, B8ZZS3, BRWD3, EXOG,
THEMIS2, PPP2R3C, LGALS9C, SMYD5, BMI1, ATIC, RBM11, ARL6IP5, RPL31, GBA2, CDIP1, RBM24, USP38, CILP2, DRAXIN, CD300LD, FITM1, MRPL38, LYZ, RDH14, PCDH11X, MRPL16, E2F2, ATXN3L, C11orf58,
SAMD4B, KCND2, DARS2, LSM1, IL17RC, MTURN, SIM1, PRC1, LYAR, FAM222B, KIFC3, SDHC, APBA3, GPN3, NUTM1, CKB, NDUFAF1, ZNF700, TSTD2, FASLG, SEMA4C, BCAS3, KRTAP15-1, SERINC5, IFT25,
PLIN1, GPR108, SFTPB, C1S, TOE1, YP010, TMED10, MPHOSPH9, TMEM212, SMAD5, SUSD3, HSPD1, PSMD11, DHRS1, TTC7B, ARRB1, TRIM35, ITGB5, MRPL2, EIF2S3B, GNRH2, PPP1R15A, COX7B, TMPRSS11F, HES4,
MYL10, PJA2, MLEC, GALNT6, PKD1L1-AS1, RBM45, SPEF2, SURF4, USP43, SDSL, LRR1, HHIP, LAMC3, ERI2, AKAP12, RFC2, HAVCR2, MPDU1, CYP2C19, FBXO32, ATPSCKMT, GRAMD2B, TBKBP1, HPGD, NTMT1,
TMUB2, NOXO1, ZNF226, MIOX, PLXDC2, RAD51D, ZNF547, PRSS54, KCNMB2, ADARB2, FPR2, LYRM9, SIRPD, DRC8, PCBD1, LCMT1, SAT1, ADAM8, LRRFIP1, LTB4R, FOXRED2, ZNF512, KLHDC2, GPR22, RECQL5,
B3GAT2, ZC3H12C, SLC4A10, TMEM14A, SLC35F3, CRYL1, ARMCX3, SHISA8, SUPT20H, MFSD8, NMUR1, MTERF2, LUM, GRIPAP1, ADAMTS14, CDHR2, RARA, WDR87, COL1A2, POLR3A, AK7, ACADSB, TIGD7, EFCAB14, ERCC2,
OPRK1, CIMIP1, KRT31, UBE2D1, DDX4, COQ10A, RORA, AMPD3, CHURC1-FNTB, CD7, SYCE1L, GOLGA6L9, CUX2, SNX30, DUS2, TOX, DMRT2, LIG4, KIAA0825, TUBG2, SDR16C5, TMEM9B, HOOK3, EIF4G1, IKBKE-AS1,
GOLGA8O, CEP164, DNAJB1, LRRC8C, PPP1R7, DHRS7B, MOB3B, EXO5, ZEB1, COL7A1, FAM216B, GOLGA8R, FTSJ1, KPNA4, ZNF580, MANSC1, FADD, KCNAB1, C4orf51, FABP1, PGBD1, CCL11, TRMT6, NCAPH2, ATRIP,
FAHD1, KLHDC1, FXR2, SPINK2, ULK1, TRIML1, SLITRK5, N4BP2, PIAS1, HOXA6, LAMP1, HDAC3, MTHFSD, FLCN, XK, SCN1A, CLEC17A, JAZF1, Q9H388, ZMYM2, UBL7, UTP25, LGR6, ADGRD1, SCGB2B2,
ANGPTL2, PMAIP1, ADAMTS19, ZDHHC6, SYTL5, ATP5PB, SFI1, RPL15, ALKBH4, LMO7, TPM3, AADAT, TARBP1, GPR82, MRE11, ERGIC2, KCNA10, PMPCA, PLCXD3, ENPP7, MAGT1, PUS7L, EAPP, ZNF155, CDH18,
USP19, ADGRE2, GAP43, LZTFL1, ZNF362, TAF6, GPR132, ARHGAP35, EEF1A1, SPINT1, HPDL, TM4SF4, HMG20B, MMGT1, AGRN, ZNF875, CTDP1, P2RY11, RANGRF, NANOS3, MAN1C1, TRMT61B, YBEY, TRMT5, ZNF738,
ZNF665, MZT2A, NRXN3, AP4M1, MTHFD1L, ZNF329, GFRA2, PEAK3, MALRD1, SAMD10, HACL2, CD247, CUEDC1, AQP1, ANK2, FXYD7, PAIP2B, MYO3A, TSPAN16, DCTD, RNF19A, GNLY, B4GALNT4, TENM1, GPR152,
ELP6, LRRC74A, ZFX, APOBR, ASPSCR1, MRPS12, CRAMP1, CREB3L3, ITPR1, DOLK, PDPK1, FANCE, ZNF555, SAMD14, MTHFD2, CEP76, ERVFRD-1, TTC17, TCN2, SPECC1, CABS1, CCL15-CCL14, DHX35, ATXN7L3, PA2G4,
PTPRS, HTR3E, NPNT, PTBP2, CD93, TRDMT1, WFDC8, FLG2, WNK3, LRRC40, LAT2, ZNF81, EPCIP, TONSL, SPATA31H1, CSTF2, PLEKHA5, LRRC49, FKBP4, MARCKSL1, NBPF11, CKS2, RNASEH2C, OBI1, LIPT1,
HAND2, C10orf126, AARS1, PIK3CD, FCHSD1, WDR83OS, KDM8, RNF182, OR7C2, MRNIP, VLDLR, URB1, OR2V2, ZNF710, GLB1L, SLC14A2, SAFB, CACNA1D, KLRC3, ZFAND4, CLTB, TTF1, IFT172, KRT15, SH2D5,
NOVA1, DMBX1, ELAC1, MRPS14, GATD1, RNF170, STYXL2, PPP4R2, AL137798, HGSNAT, RAB31, ZBTB25, TMEM41A, SERPINB1, C19orf38, HYOU1, SMYD3, SEL1L3, ALYREF, RPL27, MAPK14, STAM, CXCR6, ZNF845, TPGS1,
NSD3, NEDD4L, FOXK2, ATP1A1, CAV2, AOPEP, SLC49A4, PORCN, SF3B3, SRRD, BHLHA9, KIF18B, DACH2, GPR4, TENT2, TREML2, CLTC, RAD54L, PDHA2, PLPP2, GOLGA4, ATP5F1C, ABTB2, CFAP300, WDR5,
MRPL58, SH3RF1, USP24, ATP5MJ, ELOA3BP, EIF4B, CDH11, MYOZ3, NEFH, RIPOR1, STXBP1, PTGER3, GUF1, INTS6L, SP100, LRCH1, MEP1B, NPHP4, ZNF622, FST, DPP4, FDPS, SNX13, GAGE10, HCK,
ZNF784, SCLT1, LACC1, KAT6A, TMC8, SLC25A26, SRSF4, RHNO1, CNTD1, RHBDF1, ZNF814, SOAT1, DCPH1, SYPL1, BIK, UNC13C, WIPF3, FBXW7, HEXIM2, H2AC8, TFPI2, MT2A, FMNL2, ADAT1, CYP2C8,
BARX2, SLC46A2, MGAT4A, GPRC5A, POLR2F, ZNF410, IL6ST, BAIAP3, IFI44L, GCLC, ENO4, MKKS, H3-5, HOPX, NRK, SMTN, ERAL1, CRELD1, AKAP8L, NLRC4, SMTNL2, IFNA4, CCDC14, DRC9, TMEM254,
PI4K2B, RENBP, RO60, ADNP, MCOLN3, METTL2B, FANCG, ZNF488, PRIMPOL, ATP6V0A1, LY6H, RNF186, MT-ND4, ACTN1, RPL11, SLC5A6, RGS17, WNT9B, TMX1, WASH4P, MYBPC2, AMBRA1, TMEM156, ARL13A, TPCN1,
FAM228B, ARHGEF19, GET3, F8WER4, ORAI1, ZDHHC9, TMEM177, HSD11B2, MT-ND2, MT-ND3, SF1, AFP, REC8, SCNN1D, TBC1D3F, ZXDA, C3orf36, ZNF619, SAA4, CCL8, CASP3, OR13C3, LINC01548, MIEN1, ARHGEF12,
ZC3H7B, LOC101060037, TRPA1, ADAM15, SEPSECS, TUSC2, PCYT1A, KLF6, NBPF12, SNTA1, KBTBD4, MGAT4B, OVGP1, PLEKHG4, MCHR1, CNTN4, DAZAP2, AP3M2, DYNLT3, POLR3GL, BUB3, F11, CDC50B, IL18BP, ANKRD34B,
PATJ, MBD5, DEPDC7, CFAP46, TRIM28, ZMYND10, ANPEP, METTL26, DCUN1D1, RERG, RNF112, YIPF6, GGN, TRIP13, SLC35A1, RAD9B, PPP1R16B, POU6F2, ENTR1, TMEM170A, GLOD4, CLPSL2, UBLCP1, ST7-OT4, SURF1,
TRIM73, RP2, FNDC3B, THRAP3, HECTD2, UBE3A, TRIM38, CARD19, MRPL40, PREP, TRAM1L1, EXTL2, TBPL1, RAB22A, LRG1, KITLG, DEFB131A, OR4A47, H2BW1, GARIN1B, USP47, DBT, RIOK3, SRSF7, HMGCR,
IFT52, NKIRAS2, LRP6, MXD1, PRSS53, KHDRBS1, NUFIP1, TCAF1, XG, EBF4, LGALS3BP, ACAD10, TTN, NDRG3, SRPK1, PGAM1, TSSC4, METTL24, ARHGEF37, ATP6AP2, TOMM5, CTSB, MKX, TMPO, ELN,
HSD3B2, FXYD3, CLEC3B, RWDD3, APOBEC3C, PCSK1N, PLCG2, FAM184A, RBM20, LMO7DN, GOLT1A, EXOSC10, RCSD1, HOXB6, FICD, AIFM1, CDNF, CREB3, PDCD2L, KPNB1, ADAM10, BMPER, PPP2R1A, FOXA3, UGP2,
SEC14L1, CD207, MGP, OPHN1, ADPRHL1, CNN2, FHAD1, NDUFA12, KANK1, SLC51A, ELL2, DNAJB2, DEF6, PBDC1, CTBP2, RNF144A, MRPL45, OSBPL8, NCF4, HNF1B, TSKS, SH3KBP1, DDX10, CRTAM, APOA4,
NIPSNAP3A, NR1I3, MUC20, CENPV, TSFM, SCCPDH, MAPK8IP1, NLE1, RAB40C, MTG1, HNMT, FBXO33, CYP4F12, RAB1B, STAG1, SCNN1A, SCG3, OR4C15, HMGN5, RP1-241P17, NES, CYP20A1, HADHB, TIMM8B, NCR3LG1,
DAB1, DMTN, CLCN4, SLC43A3, ANKMY1, SLC2A13, DMWD, GAGE12I, CNOT4, DHFR2, NIBAN2, ARNT2, RHPN2, ZNF766, CASP10, EIF3L, CDKL4, LUC7L2, ENPP5, VAV1, CX3CL1, RNF212, SEZ6L2, COX6A1, NUDT19,
ACD, L1TD1, RPL6, OR10G3, PCDHB7, CRAT, NAA50, PCNX3, CLEC4G, ZC3H10, SH2D4B, DLST, ITGA1, PELP1, SAMSN1, TASOR2, AGAP6, PRKCZ, ZNF778, TRA2B, RSPO2, PRM3, GTF2I, PIN4, FLNA,
SLC39A1, ADGRA2, SCNN1B, MIPEP, ZDHHC8, GALNT5, AGPAT5, SNX19, FSD1, PNPLA8, WSCD1, COMMD5, VAPB, H2BC1, MYOCD, IARS2, EIF2S3, TMEM150B, OR8K1, MCRS1, TRAFD1, CEBPB, CRX, GTPBP6, RALBP1,
UTP14A, KPNA3, DCPS, FYTTD1, LUC7L, E9PPY9, LYG2, WDR62, INSRR, PLEKHG6, NELFA, RAB38, OLFM3, LPCAT1, TNS3, ZNF337, CHD4, ZNF215, NCOA5, COX11, KCNH1, SIRT2, PROKR1, TMEM114, FFAR4,
SARNP, RPL13A, IL18R1, PFDN4, FAM151B, TMEM168, CALHM4, QARS, CARD9, CYSLTR2, BSPRY, TNFRSF12A, ZFAND2B, SIK2, UTP20, GOT2, OFD1, SMC6, UROS, UBE2O, CAMK4, FAM131C, CARF, ANKRD13A, GPRC5C,
RPLP2, ZNF76, MVP, RFFL, ARL8B, KCNMB1, ATG2B, ADAMTSL5, ITGAL, BCO1, L3HYPDH, STX7, TBC1D9, CASD1, CDKN1B, CHST14, FAM25G, CHRNB1, DNAAF9, YPEL4, NKAIN2, CYBA, ZBTB7B, NECAP1, EI24,
VSIG10, DNAH7, RUNDC3B, IL1R2, IMMP2L, CANT1, RPGRIP1L, ACTMAP, EML5, UTY, LHFPL2, SAMHD1, EPB41L3, CDC14A, KCNN4, TDRD7, TTC8, DEK, SLC2A4RG, SLC1A6, RTL9, ZBBX, CABLES1, BAP1, SVIL,
HDDC3, SND1, RAB8B, UBXN6, VPS25, TEX13B, ATAD3B, AQP3, PLK1, RMP64, WNT5A, ARSH, STRN, PAQR7, ZNF317, MRGPRF, ZNF559, ATP11A, ALPK2, INHBA, OTUD7B, PLCB2, PERP, SLC25A43, TMEM182
